synaptic vesicle recycling
Sus scrofa, Gene Ontology annotations

The trafficking of synaptic vesicles from the pre-synaptic membrane so the vesicle can dock and prime for another round of exocytosis and neurotransmitter release. Recycling occurs after synaptic vesicle exocytosis, and is necessary to replenish presynaptic vesicle pools, sustain transmitter release and preserve the structural integrity of the presynaptic membrane. Recycling can occur following transient fusion with the presynaptic membrane (kiss and run), or via endocytosis of presynaptic membrane.

Identifier: GO:0036465
Parent terms: is a transport; is a establishment of localization in cell; part of synaptic vesicle cycle
Child terms with annotated genes: synaptic vesicle recycling via endosome (3); synaptic vesicle endocytosis (28)
Aspect: biological process
Evidence codes: IBA biological aspect of ancestor; IEA electronic annotation

Genes annotated directly (6):
- GIT2 (GIT ArfGAP 2): involved in, IBA
- RAB5A (RAB5A, member RAS oncogene family): involved in, IEA
- GIT1 (GIT ArfGAP 1): involved in, IBA
- OTOF (otoferlin): involved in, IBA
- SYNJ1 (synaptojanin 1): involved in, IEA
- SH3GL1 (SH3 domain containing GRB2 like 1, endophilin A2): involved in, IEA

Further genes annotated to more specific terms (27):
- AMPH (amphiphysin)
- AP2A1 (adaptor related protein complex 2 subunit alpha 1)
- AP2A2 (adaptor related protein complex 2 subunit alpha 2)
- AP2B1 (adaptor related protein complex 2 subunit beta 1)
- AP2S1 (adaptor related protein complex 2 subunit sigma 1)
- AP3D1 (adaptor related protein complex 3 subunit delta 1)
- BTBD8 (BTB domain containing 8)
- DIAPH1 (diaphanous related formin 1)
- DNAJC6 (DnaJ heat shock protein family (Hsp40) member C6)
- DNM1 (dynamin 1)
- DNM2 (dynamin 2)
- DNM3 (dynamin 3)
- EPS15L1 (epidermal growth factor receptor pathway substrate 15 like 1)
- FCHO2 (FCH and mu domain containing endocytic adaptor 2)
- ITSN1 (intersectin 1)
- MX1 (MX dynamin like GTPase 1)
- MX2 (MX dynamin like GTPase 2)
- NLGN3 (neuroligin 3)
- OPHN1 (oligophrenin 1)
- PACSIN1 (protein kinase C and casein kinase substrate in neurons 1)
- PIK3C3 (phosphatidylinositol 3-kinase catalytic subunit type 3)
- PPP1R21 (protein phosphatase 1 regulatory subunit 21)
- SCRIB (scribble planar cell polarity protein)
- SNCA (synuclein alpha)
- SNCG (synuclein gamma)
- STON2 (stonin 2)
- SYNJ2 (synaptojanin 2)
